Organism: Homo sapiens
Source: Rat Genome Database disease ontology annotations
Evidence codes: IAGP association of genotype and phenotype

Genes annotated directly (1):
- SP6 (Sp6 transcription factor): IAGP from OMIM

Disease: amelogenesis imperfecta type 1K
An amelogenesis imperfecta characterized by hypoplastic enamel of all teeth that has material basis in heterozygous mutation in the SP6 gene on chromosome 17q21.
Identifier: DOID:0060945
Synonyms: AI1K; amelogenesis imperfecta, hypoplastic type IK; amelogenesis imperfecta, type IK
Parent terms: is a autosomal dominant disease; is a amelogenesis imperfecta
